Organism: Aspergillus nidulans FGSC A4
Source: Gene Ontology annotations
Aspect: biological process
Evidence codes: IBA biological aspect of ancestor; IEA electronic annotation; IMP mutant phenotype; ISA sequence alignment

Genes annotated directly (2):
- ANIA_01202 (protein ndxA): acts upstream of or within, IMP PMID:24018665
- gpdA (glyceraldehyde 3-phosphate dehydrogenase GpdA): involved in, IBA; IEA | acts upstream of or within, ISA PMID:3066699

Genes annotated directly: involved in, IBA; IEA (12):
- ANIA_02180 (protein xprF)
- ANIA_02583 (glyceraldehyde-3-phosphate dehydrogenase (phosphorylating) gpdC)
- ANIA_02638 (hexokinase hxkB)
- ANIA_02875 (fructose-bisphosphate aldolase FBA1)
- ANIA_04255 (hexokinase hxkC)
- ANIA_05908 (protein tpiB)
- ANIA_06037 (glucose-6-phosphate isomerase)
- enoA
- hxkA
- pgkA (phosphoglycerate kinase pgkA)
- pkiA
- tpiA

Genes annotated directly: involved in, IEA (4):
ANIA_02334, ANIA_01888, ANIA_03223, ANIA_03059

GO term: glycolytic process
The chemical reactions and pathways resulting in the breakdown of a carbohydrate into pyruvate, with the concomitant production of a small amount of ATP and the reduction of NAD(P) to NAD(P)H. Glycolysis begins with the metabolism of a carbohydrate to generate products that can enter the pathway and ends with the production of pyruvate. Pyruvate may be converted to acetyl-coenzyme A, ethanol, lactate, or other small molecules.
Identifier: GO:0006096
Parent terms: is a pyruvate metabolic process; is a generation of precursor metabolites and energy; is a carbohydrate catabolic process; is a pyridine nucleotide catabolic process; is a ADP catabolic process; is a ATP metabolic process; is a nicotinamide nucleotide metabolic process; part of aerobic respiration
Child terms with annotated genes: glycolytic process through fructose-6-phosphate (2)
